Gene list: GOBP_CELLULAR_RESPONSE_TO_MINERALOCORTICOID_STIMULUS
Species: Homo sapiens
Database: MSigDB 2026.2.Hs, GO biological process
Description: cellular response to mineralocorticoid stimulus
Exact source: GO:0071389

Members (9):
AIFM1, EDN1, FOXO3, GPER1, HCN2, SCNN1A, SCNN1B, SCNN1D, SCNN1G
